NKX3-2 (NK3 homeobox 2)
Homo sapiens, ChEA3 tissue library, adipose

Content: genes co-expressed with the factor in samples of this tissue

Co-expressed genes (300):
TCF21, MUSK, BARX1, TULP2, RP11-452K12.6, CRLF1, SRRM3, AC067945.3, MELTF, PDE1A, PAPPA, DKK1, NALCN, ISL2, CPZ, PDPN, CRISPLD2, AC138744.2, ACTG1P18, PTGS1, KCNK1, FGF7, ENTPD7, PAPPA2, GPR150,
SLC2A10, SLC12A8, DEPTOR, CHCHD4P5, TMEM59L, TCEAL3, NFASC, PTGES, ITPRIP, SLC10A1, WEE1, DNAJC1, ADAMTS2, SMIM43, ADRA2C, RP11-462D18.2, KCNE4, ABC14-864958H18.2, IL33R, LPAR1, TFAP2E, GABRA5, WIPI1, PANX2, RP11-512N21.1,
STC2, HS6ST1, TAFA2, KDM5B, FBXO32, SHC3, TXNRD1, PTK7, ROR2, CUL4B, ANTXR1, RP11-739N20.3, VKORC1, MPZL1, TGIF1, PRDX3P2, PPIC, GGN, MFGE8, CLEC11A, FUT5, RP11-727F15.14, B3GNT9, FER1L4, PCDHGB4,
AC090283.3, DIRAS2, TTC23L, RP11-430G17.1, RP11-64B16.2, MMP2, SLC38A2, DZIP1, MORF4L2, GCNT1, CHD3, RPL23AP93, FAM3C2P, HSD11B1, CHST7, RP11-494K3.2, KRT18P22, OR11M1P, SNAI2, SMYD3, A3GALT2, H1-9P, TPST1, DPPA5P4, ALOX15B,
GPR78, QSOX1, PWWP3B, THBS2, MMP14, KCNJ12, LAMA1, TRAM2, ARL4D, POGLUT2, P4HA3, RUNX2, CPLANE2, C1R, CERCAM, MEIS3, ELL2, RPS2P5, PLSCR2, ZDHHC7, MEDAG, COMP, KRT8P19, CYP1B1, SBSN,
CASTOR2, NBL1, SPOCK1, BASP1, GAS1, LAYN, P4HA2, P3H4, DPRXP1, GUCY2D, ANO7, GATA6, TIMP1, ZMAT3, PCDHA6, IGFBP4, JAM3, POPDC3, ADM, RP11-339B21.8, NR2F1, RP11-196G11.1, SLC67A1, PCDHGB5, SOX15,
CCBE1, SLC22A17, RP11-9M16.3, BEX3, SGK1, COL1A2, ART1, CCDC74A, IL36R, TCEAL9, FDPSP3, ELK1, CBX4, FEZ1, RP1-206D15.5, FBLN2, CLSTN1, FKBP10, LAMA2, NNMT, YAP1P1, GRIN3B, RAD1, PTTG1IP, SPAG4,
COLGALT2, GADD45A, TRPV4, SCARF2, SCG2, SPATC1L, CTH, CCDC71L, FCF1P5, PCDHGA4, SLC44A1, EID3, FKBP7, FBLN5, SUGCT, EFEMP2, RP11-342F17.1, SMPD1, PAMR1, GALNT10, CGREF1, LAMC1, CHMP1B, NFATC4, USP35,
MYO1E, MTATP6P15, TMEM98, NFIL3, HLX, ARFGAP1, PLEKHG7, NTNG2, SMCO3, IER5L, ZNF474, CACNA1G, IGFBP6, PROCR, OLFML3, RIMBP3, CCDC8, MRC2, CLIP2, GDF15, CPT1C, TMEM39A, LAMB1, GPX8, FABP2,
CFL1P3, ASPHD1, COL5A1, HTR2A, LMAN1, SLC9A5, EMILIN1, HAND2, GJA1, COL3A1, SLC9D1, H4C12, ASAP3, ZNF516, HAGHL, RP3-431A14.4, CHST14, SLC16A4, EIF4A3, RP11-344N10.4, CBS, ZNF497, SH3BP4, PRSS53, EPOP,
FAM167A, DSE, NID1, HSD11B1L, MTHFD1L, METTL15P1, CLDN19, SMPDL3A, DYRK3, TMEM119, CBX8, FN1, ICAM4, ALDH18A1, ALDH1L2, CCL26, AKR7A2P1, AADACL4, TNIK, POLG2, SKOR2, SH3PXD2A, RCN3, FBN1, BICD1P1,
LAMP2, NUDT18, SLC17A5, ISLR, ZNF581, TMEM240, SSR4, IL1R1, OSR1, RABAC1, VASN, CCDC74B, GLG1, RP11-779O18.2, CTD-2381F24.1, ABCC1, POFUT2, SH3PXD2B, POLR3D, TUT7, PCDHA7, PPP1R15A, KIF3C, ARMCX2, TMED3
